choline transmembrane transporter activity (GO:0015220)
Mus musculus, miEAA, GO Annotations indirect mature

microRNAs (16):
mmu-let-7b-5p, mmu-miR-124-3p, mmu-miR-136-5p, mmu-miR-149-5p, mmu-miR-19b-3p, mmu-miR-329-3p, mmu-miR-362-3p, mmu-miR-466f-3p, mmu-miR-466h-5p, mmu-miR-466i-3p, mmu-miR-466j, mmu-miR-466m-3p, mmu-miR-466m-5p, mmu-miR-466o-3p, mmu-miR-669m-5p, mmu-miR-7b-5p
